# muscle cell fate commitment

Organism: Rattus norvegicus
Source: Gene Ontology annotations
Aspect: biological process
Evidence codes: ISO sequence orthology

The process in which the cellular identity of muscle cells is acquired and determined.

Genes annotated directly (2):
- Fgf10 (fibroblast growth factor 10): acts upstream of or within, ISO
- Tbx1 (T-box transcription factor 1): acts upstream of or within, ISO

Further genes annotated to more specific terms (10):
- Acvr1 (activin A receptor type 1)
- Mef2c (myocyte enhancer factor 2C)
- Myl2 (myosin light chain 2)
- Nkx2-5 (NK2 homeobox 5)
- Tbx18 (T-box transcription factor 18)
- Tbx2 (T-box transcription factor 2)
- Tbx3 (T-box transcription factor 3)
- Tbx5 (T-box transcription factor 5)
- Wnt3a (Wnt family member 3A)
- Wt1 (WT1 transcription factor)

Identifier: GO:0042693
Parent terms: is a cell fate commitment; part of muscle cell differentiation
Child terms with annotated genes: muscle cell fate determination (2); muscle cell fate specification (1); cardiac muscle cell fate commitment (7)
